Gene set: Insulinoma
Species: Homo sapiens
Database: Harmonizome dataset DisGeNET Gene-Disease Associations
Description: A benign tumor of the PANCREATIC BETA CELLS. Insulinoma secretes excess INSULIN resulting in HYPOGLYCEMIA.. A usually benign, well circumscribed neoplasm arising from the beta cells of the pancreas. Patients exhibit symptoms related to hypoglycemia due to inappropriate secretion of insulin. (Experimental Factor Ontology, EFO_0000549)
Link: https://www.disgenet.org/browser/0/1/0/C0021670
Set type: disease
Association: gene-disease associations curated from genetic association studies
Measurement: genetic association by data aggregation from genome-wide association and other genetic association studies

Genes (246):
ABCC8, ACO2, ADCYAP1, ADIPOR1, ADM, ADSS2, AKT1, ANGPT2, APOC2, ATF6, BANK1, BCL2, BRAF, BRCA1, BTC, CACNA1D, CALCA, CASP3, CASP8, CASR, CAT, CCK, CCL2, CCN5, CCNC,
CCND1, CCND3, CDC42, CDK1, CDKAL1, CDKN1A, CDKN1B, CDKN1C, CDKN2A, CDKN2B, CDKN2C, CDKN2D, CHGA, CIITA, CMA1, CORO1A, CPE, CR2, CRHR1, CTNNB1, CTSB, CUX1, CXCL12, DCTN4, DCTN6,
DECR1, DLK1, DPP4, EGF, EGFR, EGR1, EHMT1, EIPR1, ELK1, ELK3, ENPP1, EPCAM, EPHB1, EPHB2, ERBB2, ERP44, ESR2, FAS, FASTK, FBN1, FFAR1, FGF13, FGF21, FOXM1, G6PC1,
G6PC2, GAD1, GAD2, GAST, GCG, GCK, GCKR, GCM2, GIP, GLP1R, GNA12, GOLGA6A, GPD2, GPR119, GRN, GSK3B, GSR, GTF2H1, HAMP, HCAR2, HES3, HK1, HLA-DQB1, HMGN2, HNF1A,
HNF4A, HSPD1, IAPP, IFI27, IGF2, IGFBP1, IGFBP2, IGSF9, IL10, IL1B, IL4, INPPL1, INS, INS-IGF2, INSL5, INSM1, INSR, IRS2, KCNH4, KCNH8, KCNJ1, KCNJ6, KDM1A, KHDRBS1, KL,
KRT16, KRT19, KRT8, LEP, LEPR, LGALS3, LHX2, LILRB1, LINC02210-CRHR1, LMO2, MAPK1, MAPK3, MAPK8, MAPK8IP1, MAPT, MC2R, MCAT, MCTS1, MDK, MEN1, MET, MLH1, MNX1, MRC1, MTOR,
NCAM1, NEDD4, NF1, NFE2L1, NIT1, NME1, NUP62, OPA1, PAX4, PAX6, PCSK1, PDHX, PDIA2, PDIA5, PDX1, PDZD2, PIK3CG, PKD1, PLA2G6, POLD1, PRL, PRSS1, PSEN2, PSMD9, PTEN,
PTPRN, PTPRN2, PTTG1, RAB3A, RAB8A, RALBP1, RANBP2, RAP1A, RCBTB1, REG1A, RIPK1, RIT2, RPS15, S100A8, SCT, SDHD, SELENOS, SEMA6A, SERPINA1, SLC16A1, SLC22A12, SLC25A38, SLC2A1, SLC2A2, SLC30A10,
SLC30A8, SLC6A2, SMAD2, SMAD3, SMAD4, SNX1, SOX6, SQSTM1, SST, SSTR2, SSTR3, SSTR4, SSTR5, STAB1, STAT1, STAT5A, STAT5B, STC1, STOML3, SYP, TCF19, TGFA, TGFB1, TGM2, THBD,
TICAM2, TKT, TMED7, TMED7-TICAM2, TNKS, TP53, TPD52, TRABD, TRPC1, TSPAN7, TXN, TXNDC5, TYRP1, UCP2, UQCRFS1, VDR, WFS1, YY1, ZC3H12A, ZGLP1, ZNRD2
